Transcription factor: RUNX2 (RUNX family transcription factor 2)
Species: Homo sapiens
Database: ChEA3 tissue library, upper GI
Content: genes co-expressed with the factor in samples of this tissue

Co-expressed genes (300):
RPSAP41, RP11-96L14.7, ALDH1L1, RP11-249L12.1, RP3-476K8.4, TPTE2P3, RPL23AP8, OPN5, CEACAMP3, OR4K11P, NAA11, SLC35G6, XK, SIGLEC12, RAB44, GAN, AP1B1P1, MYO1H, SRA1, MRPL35P2, RPL17P19, ZSCAN23, SLC38A5, RBBP8, NPM1P36,
TPTE2P2, RP11-959F10.5, SHC1P2, HNRNPA1P33, GPX1, LILRA1, RP11-12A20.4, H1-12P, CSNK1G1, HAGH, ORAI3, GALNT9, TMEM132B, ADIPOQ, IL3, RP4-614O4.11, AK4, UBTFL11, BCORP1, TLR2, ALDH3B1, RELT, FAM25G, PMAIP1, HCAR3,
LAP3, FCGR1A, RP11-27I1.4, DOK3, PPP1R42, DEFB124, CD48, FAM157A, EEF1DP7, IL36RN, ATF7, NOS2, ARHGEF6, MT1X, PDPK2P, CSAG3, ABCB1, STXBP3, CYP27B1, RP11-23J9.7, EEF1AKMT1, PCBP2, SLC30A5, FADD, NUTM2E,
WFIKKN2, SNCA, NBEAP3, MUC22, RPL23AP18, TBC1D8, RP11-848G14.2, NHSL1, ZNF410, BHLHE22, RP11-104G3.2, AL589743.1, TRGV4, ADAM8, LILRA3, GAPDHS, SEC22B, ULK4P2, HPD, IFNWP19, KRT73, FAM91A1, HOXD10, DUXAP8, AC093724.2,
TINCR, ANKRD18CP, FAM91A3P, ZNF705EP, ALDH3B2, STAC3, MAL2, RP11-55J15.2, TPBGL, KLF17P2, NLRP3P1, RNF2P1, RP4-631H13.6, TAL1, NDUFV2P1, KRT8P46, IGKJ4, BMS1P21, XXBAC-BPG181B23.6, RP11-702H23.2, FMO2, IGKJ1, HCAR2, TRGV5, SAA1,
GOLGA8M, PKD1L3, AC068279.3, TP53TG3D, HNRNPA1P7, SCAMP1, CSPG4P10, RP5-1065J22.4, AC018804.6, SAA2-SAA4, NBPF7P, IGHE, SPTLC1P1, OR1H1P, TUBA3D, AGAP13P, KRT18P7, IGKJ2, FGL1, RPL23AP1, SMURF2P1, PRSS44P, RP11-885B4.2, RCVRN, C5orf67,
ZBTB32, AC027682.1, BMS1P3, RP11-262H14.11, RP11-274B21.13, TSSK2, RP11-495P10.10, RP11-73B2.6, BP-2171C21.2, NFE2, POLDIP2, WHR1B, LRRC37A15P, RP11-723O4.3, AL450992.6, E2F4, NUP210P3, ASS1P1, RP11-403I13.9, TRGV2, RP11-346M5.1, TRIM17, CDRT15, RP11-404P21.9, SPATA20P1,
MED28P7, RP1-20N18.10, AC010547.9, HCG22, ZBTB45P2, CTD-2575K13.6, RP11-392E22.5, SAA4, ANTXRLP1, CTD-2547E10.6, SH3BP1, RP11-15B24.3, CDRT15P1, IGHGP, NBPF5P, RP11-505K9.4, PCBP2P1, LDC1P, ACOT6, TUBA3E, TRBV27, RIOX1, PPP1R2P1, CACNA1S, SIGLEC22P,
KRT18P60, RP11-58C22.1, AC007272.3, DPPA2P4, SPDYE18, RP11-69H7.2, RP11-23J9.6, PYY2, CTD-2285G11.1, IFITM4P, CATSPERZ, AQP2, PDZK1P1, MT1DP, RP11-84A14.6, CEACAM20, AC004381.8, UMOD, AP005242.1, XXBAC-BPG32J3.20, IQANK1, AC003958.1, KRT41P, RP11-369J21.13, AC093616.4,
IGHJ3, TSSK1B, RP11-141C7.5, PARP4P3, GPR79P, OR7E28P, RP3-511B24.5, CYP4A26P, CLDN34, RP11-100G15.12, AC010642.2, AC096579.13, UBE2L4, OR5BK1P, RP11-1036E20.7, RNASE2, RBMY2BP, DEFB109B, HHATL, ANTXRL, RP11-690I21.3, CPSF1P1, VWFP1, AC114737.3, TRGV1,
KRTAP5-2, RBMY2CP, RBMY2DP, FAM90A12, CH17-478G19.2, RP11-403P17.5, ST3GAL1P1, RP11-1221G12.2, HAPSTR1, RP11-96A1.4, BMS1P7, KCNK4, RP11-192N10.2, RP11-402G3.5, PGBD4P3, RP11-645C24.4, RP11-343C2.9, AC144568.4, RPL29P23, AC007389.1, IL9RP3, RP11-303G3.6, RP11-231I13.2, OOSP1, ORM1,
TTN, IGKJ3, CSPG4P13, MYOT, GCSHP3, RBBP4P2, OR6E1P, SIGLEC6, ADAM21, AC131097.4, UBE2L2, GS1-259H13.13, TMSB4XP6, RP11-193F5.4, CALML3, AC073464.7, HCG27, REG3G, RP11-64D22.5, IMPA1P1, SNX18P26, ANKRD20A17P, PRSS51, AP002884.2, UBE2Q2P11
